Transcription factor: GTF2IRD2 (GTF2I repeat domain containing 2)
Species: Homo sapiens
Database: ChEA3 tissue library, urinary
Content: genes co-expressed with the factor in samples of this tissue

Co-expressed genes (300):
RILPL1, FAM227A, HINFP, HEMK1, CHST12, PCBD2, SCAND2P, DRC8, C3orf62, NRDE2, PRAM1, ZBTB8A, MPV17L, ZBTB8B, RP11-1016B18.1, ZBTB25, TRMT10B, BCAS4, PCSK7, TSLIG3C, DZANK1, OPRD1, GABPB2, ST3GAL2, ZNF674,
TLCD2, GRM6, ZNF793, ZNF557, ZNF766, ZNF397, TAF8, CBFA2T2, ZNF445, METTL21A, MORN3, PSPN, ZNF70, RPS6KA5, CA5A, AGO3, C5AR2, TRIM73, ZNF891, MPIG6B, STKLD1, ZNF713, PAAF1, TMEM192, CNKSR3,
WDR31, TRAPPC2, ZNF382, RSPH3, USP8, ZNF789, FCAR, AP006285.1, AP006285.2, AMD1P4, RABL2B, LRCH3, ADGRD2, FAM221A, NSRP1, ZNF26, ORAI2, TSPAN31, A1BG, RP11-270M14.1, LY6G5B, CA6, RP11-286N22.8, CERS5, TAS2R4,
CSF2RA, ZNF506, TRIM72, AC111200.2, GFI1B, ZNF431, KCNJ14, DNAAF1, OPA3, SLC35E3, GMEB1, ZNF814, PRR27, PMCHL1, MRNIP, MSANTD1, ZNF835, ZNF383, YIPF4, IZUMO1, C1orf167, DAPK2, ING5, PLA2G2C, EIF3EP2,
AACS, RP11-229P13.2, MTND4P30, SPRYD4, RP5-859M6.1, ZDHHC24, SPATA31C1, CEACAM8, AP1M1, P2RX5-TAX1BP3, ZNF7, TMEM67, RAD51D, CABP4, TCEANC, SLC25A16, FAM177A1, AC016712.1, AC092933.4, POLR2J3, STMND1, FBXL20, IL12RB1, EFCAB11, CTD-2521M24.4,
DHODH, VPS53, CRX, DUSP28, PTGES3L, TMEM266, GOSR1, RP11-648O15.1, CTRC, SH2D3A, TVP23C, DNAL1, FBXO48, MYCBPAP, UQCRHL, C2orf81, ZNF844, MTO1, COX6B2, AP4S1, RBM23, RP11-644F5.10, CCDC38, AL360294.1, ZNF599,
IDO2, DNAJC5B, MAPKAPK5, RP3-499B10.3, ASB18, GATD1, MPLKIP, SSTR2, YWHAQP5, IRGQ, RPL21P135, SAG, HAMP, NCBP3, MDM4, POM121L7P, ABCB9, SLC5A5, RP11-483G21.3, ZNF829, LRIG2, TSPAN10, USHBP1, IL40, PANO1,
FLJ42102, LAT2, FRRS1L, IZUMO2, ELMOD3, SLC60A2, MAP3K12, CLK3, RP1-296G17.3, SPN, TRPV1, SPIRE2, AC105339.1, METTL2B, AC009967.3, DAND5, SLC36A3, ZNF8, CYB561A3, WDR97, BEND2, MTND2P12, TNFRSF9, ART3, RPP14,
SPATA21, LETM2, GFOD2, ZNF556, TMEM68, C17orf75, HCAR1, NPAP1P3, CFAP97D1, AP5S1, RP11-1348G14.1, AC010287.1, MED28, RP11-44F14.1, CEP43, ANKDD1A, RP11-34P1.1, FUT2, XPNPEP3, HMGB1P39, RPS6P20, LY6G5C, AKR1D1, VENTXP4, CCL16,
RP11-820K3.3, RP11-570L14.1, HMGB1P8, THAP6, CATSPER2, RP11-266I3.1, RBM28, RP13-130D24.1, TCEANC2, IBA57, FBXL18, MRPS17P1, LINC02210, RBM22P2, PDILT, MTPAP, CACNA1A, LRRD1, SLC13A5, COG8, HERC4, PLCXD1, NEK5, TRPC5, DRAXIN,
RSPH10B2, SMIM7, NBR2, RP11-333E13.4, RP5-961K14.2, ZNF136, TYW5, WDR73, ZNF483, ARPIN, CTD-2245F17.3, MOGAT3, CYP1A2, EXOSC6, GTF2IP11, ZNF90P3, ARHGAP42P4, TLCD3B, HNRNPA1P54, MTND1P10, RP4-701O16.5, UNGP1, NOL9, RP11-77H9.1, ZNF716,
ZNF419, BTBD18, CENATAC, GPR12, GPN2, GCNA, PBOV1, XXBAC-BCX105G6.12, PSMG4, GATAD1, TBC1D27P, SETDB2, C9orf85, C2CD3, SIGLEC10, AL353898.1, FEM1A, GEMIN6, FUT2BP, SLC19A4P, RP11-347J14.4, NLRP12, NKAP, LGSN, KCNA7
